Cell type: Activated naive T cell, Peripheral blood
Species: Homo sapiens
Database: CellMarker 2.0
Papers: Single Cell Analysis of Blood Mononuclear Cells Stimulated Through Either LPS or Anti-CD3 and Anti-CD28. Frontiers in immunology 2021 (PMID 33815388)
Tissue: Peripheral blood
Condition: normal

Marker genes (2):
- CD45RA: experiment (PMID 33815388)
- CD69 (CD69 molecule): experiment (PMID 33815388)
